Gata1 Gene
Homo sapiens, Enrichr library Rare Diseases AutoRIF ARCHS4 Predictions

Set type: genes associated with a disease
Resource: https://amp.pharm.mssm.edu/geneshot/

Genes (200):
PIM1, VASP, INPP5D, NOD2, STXBP2, ARRB2, GRK6, PLCB2, NLRC5, RAB35, SF1, ZDHHC18, PPP1R18, NADK, TNFRSF1B, ARHGAP27, AP5B1, FOXO4, BTK, PREX1, ALOX5, NCKAP1L, ABCA7, MAP3K11, NRROS,
DIAPH1, OGFR, HCLS1, MED25, RAPGEF1, ATXN7L3, SIPA1, WAS, UBALD2, ELL, TYK2, TRAPPC14, TMC6, EHBP1L1, GATAD2A, CCDC88B, SMCR8, NCF4, HLA-A, LDB1, APOBR, KLF16, AKNA, SUN2, LRCH4,
CRTC2, MGAT1, IL17RA, RELT, IKZF1, SPI1, ZYX, PIK3CD, MCL1, LAPTM5, PLEKHO2, ADCY7, PBX2, PACS1, MAN2B1, TEP1, RBM38, KHNYN, APBB1IP, LYN, MYO1F, DOCK8, ATG16L2, SYK, MYO1G,
MAP3K3, DOK3, DCAF15, SART1, FMNL1, UNC13D, RNF166, THEMIS2, GNAI2, ARHGAP30, STAT5B, CIC, TMEM127, WDTC1, VSIR, TNFRSF14, EFHD2, UBTF, TGFB1, MYO9B, XAB2, STX11, ARHGEF18, REXO1, CHST11,
GPSM3, CYTH1, ARHGAP45, SPN, UPF1, RHOG, HLA-E, USF2, SH3BP1, RXRA, CFP, CYBA, RASSF5, XPO6, SBNO2, KDM2A, ZNF592, SHKBP1, PPP6R1, NUP210, TMEM259, KDM5C, ISY1-RAB43, DENND4B, LCP1,
DNM2, TRAPPC10, NCF2, ADAM8, ATP2A3, WIPF1, ARHGEF1, CSNK1G2, NBEAL2, RARA, ARHGAP4, PIK3R5, ACIN1, FERMT3, TRIM25, PTK2B, NCF1B, PRKCD, C11orf21, SRRM2, SMAP2, LENG8, RPS6KA1, CLASRP, STK40,
ARAP1, DOCK2, ANAPC2, EML3, MAPKAPK2, MSN, GRK2, ADGRE5, FBRS, GMIP, FGR, ATXN2L, HDAC7, STAT5A, NOP53, RIN3, STAT6, CSF2RB, FAM53B, PARVG, CORO1A, GYPC, PTPN6, ARHGEF2, SEPTIN9,
GAK, ELF4, MARK2, LRP10, MPP1, HCK, FURIN, ZNF865, PPP1R9B, LILRB3, PRMT2IP, ANXA11, CCND3, HNRNPUL1, WDR81, ABTB1, KLF13, TLN1, TCIRG1, HLA-B, CTDSP1, LGALS9, RASGRP2, R3HDM4, CSK
